# GGGACUU

Organism: Arabidopsis thaliana
Source: miEAA, miRBase Seed family mature

microRNAs (1):
ath-miR5634
